Organism: Homo sapiens
Source: miEAA, miRTarBase mature

microRNAs (1):
- hsa-miR-124-3p

microRNA set: HOXC9
